Scylla paramamosain: curated Gene Ontology annotations
Source: UniProt-GOA
Evidence codes: IDA direct assay; ISS sequence or structural similarity

cytoplasm (cellular component, GO:0005737)
- A0A1L5YRA2 (Triosephosphate isomerase): located in, ISS

methylglyoxal biosynthetic process (biological process, GO:0019242)
- A0A1L5YRA2: involved in, ISS

ATP binding (molecular function, GO:0005524)
- H6VGI3 (Arginine kinase Scy p 2.0101): enables, ISS

arginine kinase activity (molecular function, GO:0004054)
- H6VGI3: enables, ISS

methylglyoxal synthase activity (molecular function, GO:0008929)
- A0A1L5YRA2: enables, ISS

protein homodimerization activity (molecular function, GO:0042803)
- A0A1L5YRA2: enables, IDA PMID:31668066
- I2DDG2 (Sarcoplasmic calcium-binding protein): enables, IDA PMID:28692255
